Organism: Homo sapiens
Source: Enrichr library Rare Diseases AutoRIF Gene Lists
Set type: genes associated with a disease
Resource: https://amp.pharm.mssm.edu/geneshot/

Genes (102):
SCT, CD9, IL10, RHO, BCR, CD38, MYC, CDKN1A, CD79A, GAL, LYN, CASP3, C3, CD52, STAT3, MYB, BAX, PCNA, SRC, CXCL12, CD40, CD80, CD24, CXCL13, ETV6,
ID3, CD44, ICAM1, HLA-B, PAX5, CCR7, KIT, FOS, FADD, GAN, EFS, PI3, CASP8, CDKN1B, CCND1, MDM2, RELA, CD79B, MTOR, TP53, STAT6, ATM, CD4, REL, CDK4,
FGR, CDK2, CXCR5, SYK, CD2, TNF, CCND3, BCL2, SP1, PBX1, MSC, CD33, CSF3R, CXCR4, AICDA, BCL2L11, CD5, XIAP, MKI67, CPM, ARHGEF1, AKT1, TAT, CD34, ALK,
CD86, HLA-A, IRF4, BCL2L1, CR2, CD19, CDKN2A, FAS, CD58, CASP9, CD14, CD22, CD27, RUNX1, NUMB, BIRC5, BAD, CA2, CD28, TCL1A, TCF3, FASLG, STAT1, NODAL, BCL6,
CD7, MUM1

Gene set: Burkitt's lymphoma
